Organism: Caenorhabditis elegans
Source: WormBase anatomy annotations

Genes expressed here (6):
- egl-18 (Putative transcription factor egl-18): WBPaper00004833
- egl-43 (Zinc finger protein egl-43): WBPaper00044190
- elt-6 (Transcription factor elt-6): WBPaper00004833
- hlh-2 (Helix-loop-helix protein hlh-2): WBPaper00002826
- med-1 (GATA-type domain-containing protein): WBPaper00004636
- pha-4 (Defective pharyngeal development protein 4): WBPaper00040986; WBPaper00003134

Genes expressed here: WBPaper00040986 (20):
- mep-1 (MOG interacting and ectopic P-granules protein 1)
- die-1 (C2H2-type domain-containing protein)
- ref-2 (Zinc finger transcription factor ref-2)
- B0310.2 (C2H2-type domain-containing protein;Putative zinc finger protein B0310.2)
- hmg-1.2 (High mobility group protein 1.2)
- lin-13 (Zinc finger protein lin-13)
- pbrm-1 (Bromo domain-containing protein;HMG box domain-containing protein)
- swsn-7 (ARID domain-containing protein;SWI/SNF chromatin remodeling complex subunit swsn-7)
- eor-1 (C2H2-type domain-containing protein;Zinc finger protein)
- T22C8.3 (C2H2-type domain-containing protein)
- glp-1 (glp-1/Notch intracellular domain)
- F16B12.6 (DUF7747 domain-containing protein)
- dsl-1 (Delta-like protein dsl-1)
- myrf-2 (Myelin regulatory factor homolog 2, N-terminal)
- isw-1 (Chromatin-remodeling complex ATPase chain isw-1)
- gadr-1 (pseudo)
- moe-3 (CCCH-type zinc finger protein moe-3)
- irx-1 (Putative iroquois-class homeodomain protein irx-1)
- egl-27 (Egg-laying defective protein 27;GATA-type domain-containing protein)
- ceh-43 (Homeobox domain-containing protein;Homeobox protein ceh-43)

Structure: MSpaaa
embryonic cell
Identifier: WBbt:0005933
Parent terms: is a embryonic cell
